Organism: Homo sapiens
Source: Enrichr library Rare Diseases AutoRIF ARCHS4 Predictions
Set type: genes associated with a disease
Resource: https://amp.pharm.mssm.edu/geneshot/

Genes (200):
AC004980.7, ACP2, ACP4, ACRBP, ACTL11P, AJM1, AKAP19, ALDH3B2, ALOX12, ANTKMT, AQP10, ARFGAP2, ARHGDIA, ARRDC1, B3GALT4, BCAP31, BEND2, BEST1, C8orf82, CABP5, CACTIN, CAVIN2, CCDC57, CD9, CDT1,
CETP, CFAP161, CFAP410, CIMAP1A, CIMAP1B, CLEC1B, CMTM5, CORO1B, COX20, CSNK1D, CSPG4P11, CTB-60B18.10, CTD-2521M24.13, CTSA, CTU2, CXCR2P1, CYP4F23P, CYP4Z1, CYP4Z2P, DAPP1, DDX11L1, DDX11L10, DDX11L2, DDX11L5, DDX11L9,
DMPK, DNAAF8, DNASE1L2, DOHH, DUS1L, E2F6P4, E4F1, ELF5, ELOVL7, EME2, FDPSP8, FO538757.2, FOXD4L3, FOXD4L4, FREY1, FRMD3, FSCN2, FZR1, GGA3, GGTA1P, GIPC3, GLI4, GNG11, GP1BA, GP6,
GP9, GPAA1, GPR179, GPX1, GRAP2, GSTA6P, GSTT1, H2AC6, H3C10, HAGHL, HEXIM1, HSD17B1P1, IFFO1, IL17C, JMJD8, KAZALD1, KIF28P, KRT87P, LENEP, LGALS12, LIMS1, LRRC24, LY6G6F, LZTR1, MAP3K12,
MAP3K7CL, MARCHF2, MAX, MCCD1, MCRIP2, MEPCE, METRN, MFAP3L, MIR1199, MLST8, MPIG6B, MSH4, MSLNL, NAT8B, NCBP2L, NCOA4, NT5C3A, NTN3, OR6L2P, P2RX2, P2RY11, P2RY12, PAQR4, PEX39, PF4,
PF4V1, PLEKHG6, PPBP, PPBPP2, PSTPIP2, PTCRA, PTGS1, PTP4A2P2, PXMP4, RAB11FIP3, RAB27B, RABL6, RCE1, RECQL4, RGS10, RGS18, RHOF, RNF224, RNF225, RNF40, RP11-1180F24.1, RP11-578F21.9, RP11-69H7.2, RSU1, RTEL1-TNFRSF6B,
RUFY1, RXFP4, SCGB1C1, SCGB1C2, SELP, SETD1A, SH3BGRL2, SLC25A10, SLC33A2, SLC34A3, SLC38A10, SLC50A1, SLFN14, SMIM5, SMOX, SPSB2, SPX, ST14, TAGLN2, TAS1R3, TEDC2, TEX2, THEM5, TIGD5, TLCD1,
TMEM140, TMEM184A, TMEM40, TREML1, TRIM40, TRIM41, TRPS1, TUBB1, UBL4A, VCX3A, VN2R1P, VSIG2, WFIKKN1, XK, XXBAC-BPG32J3.20, ZBTB12, ZNF185, ZNF276, ZNF324, ZNF446, ZNF629, ZNF646, ZNF79, ZNHIT2, ZSWIM4

Gene set: Fetal warfarin syndrome
